Organism: Rattus norvegicus
Source: Gene Ontology annotations
Aspect: biological process
Evidence codes: IBA biological aspect of ancestor; IDA direct assay; IEA electronic annotation; ISO sequence orthology

Genes annotated directly (1):
- Slc5a6 (solute carrier family 5 member 6): involved in, IDA PMID:9516450; IBA; IEA; ISO

GO term: pantothenate transmembrane transport
The process in which pantothenate is transported across a membrane. Pantothenate is the anion of pantothenic acid, the amide of beta-alanine and pantoic acid; it is a B complex vitamin that is a constituent of coenzyme A and is distributed ubiquitously in foods.
Identifier: GO:0015887
Synonyms: pantothenate membrane transport; pantothenate transport; vitamin B5 transport
Parent terms: is a monocarboxylic acid transport; is a vitamin transmembrane transport; is a modified amino acid transport; is a carboxylic acid transmembrane transport
